# Aacocf3

Organism: Homo sapiens
Source: DSigDB
Evidence: PubChem bioassay activity

Targets (2):
- ALDH1A1 (aldehyde dehydrogenase 1 family member A1): Potency 19.9526 uM
- VDR (vitamin D receptor): Potency 28.1838 uM
